GO term: N-terminal peptidyl-serine trimethylation
Species: Danio rerio
Database: Gene Ontology annotations
Description: The trimethylation of the N-terminal serine of proteins to form the derivative N,N,N-trimethylserine.
Identifier: GO:0035573
Parent terms: is a N-terminal protein amino acid modification
Aspect: biological process
Evidence codes: ISS sequence or structural similarity

Genes annotated directly (1):
- ntmt1 (N-terminal Xaa-Pro-Lys N-methyltransferase 1): involved in, ISS
